# pole granule

Organism: Drosophila melanogaster
Source: Alliance of Genome Resources curated wild-type expression

Dense organelles found in the pole plasm. They are 0.2 to 0.5 micrometers in diameter, changing size during development. They lack a membrane and contain RNA granules, among other components.

Genes expressed here (2):
- osk (oskar): (embryonic stage 3, immunohistochemistry) PMID:8804312; (embryonic cycle 6, immunohistochemistry) PMID:8804312; 10 more
- vas (vasa): (embryonic stage 2, immunohistochemistry) PMID:8804312; (embryonic stage 5, immunohistochemistry) PMID:8804312; 10 more

Identifier: FBbt:00004892
Parent terms: is a cell component; part of pole plasm
